GO term: amino acid metabolic process
Species: Candida parapsilosis CDC317
Database: Gene Ontology annotations
Description: The chemical reactions and pathways involving amino acids, carboxylic acids containing one or more amino groups.
Identifier: GO:0006520
Synonyms: cellular amino acid metabolic process; cellular amino acid metabolism
Parent terms: is a primary metabolic process
Child terms with annotated genes: arginine metabolic process (6); glutamate metabolic process (5); amino acid biosynthetic process (30); amino acid catabolic process (10); aromatic amino acid metabolic process (7); branched-chain amino acid metabolic process (5); amino acid activation (34); proteinogenic amino acid metabolic process (42); non-proteinogenic amino acid metabolic process (5)
Aspect: biological process
Evidence codes: IEA electronic annotation

Genes annotated directly: acts upstream of or within, IEA (18):
- GDH3 (glutamate dehydrogenase (NADP(+)))
- URA2 (bifunctional carbamoylphosphate synthetase/aspartate transcarbamylase)
- AAT1 (aspartate transaminase)
- CPAR2_200620 (asparaginase)
- HOM2 (aspartate-semialdehyde dehydrogenase)
- GDH2 (glutamate dehydrogenase (NAD(+)))
- ARG3 (ornithine carbamoyltransferase)
- CHA1 (Cha1p)
- ILV1 (threonine ammonia-lyase)
- CPAR2_203970 (threonine aldolase)
- HOM6 (homoserine dehydrogenase)
- CPAR2_400460 (L-serine/L-threonine ammonia-lyase)
- CPAR2_300800 (uncharacterized protein)
- MET15 (bifunctional cysteine synthase/O-acetylhomoserine aminocarboxypropyltransferase)
- AAT22 (Aat22p)
- GLY1 (Gly1p)
- AAT21 (aspartate transaminase)
- THR4 (threonine synthase)

Further genes annotated to more specific terms (81):
- ALA1 (alanine--tRNA ligase)
- ARG5,6 (bifunctional acetylglutamate kinase/N-acetyl-gamma-glutamyl-phosphate reductase)
- ARG8 (acetylornithine transaminase)
- ARO1 (Aro1p)
- ARO3 (3-deoxy-7-phosphoheptulonate synthase)
- ARO4 (3-deoxy-7-phosphoheptulonate synthase)
- ARO7 (chorismate mutase)
- BAT21 (branched-chain-amino-acid transaminase)
- BAT22 (Bat22p)
- CAR1 (arginase)
- CAR2 (ornithine-oxo-acid transaminase)
- CDC60 (leucine--tRNA ligase)
- CPA1 (carbamoyl-phosphate synthase (glutamine-hydrolyzing))
- CPAR2_100040 (dioxygenase)
- CPAR2_104630 (uncharacterized protein)
- CPAR2_107220 (aspartate--tRNA ligase)
- CPAR2_109290 (arginine--tRNA ligase)
- CPAR2_203640 (uncharacterized protein)
- CPAR2_207220 (kynureninase)
- CPAR2_213400 (cystathionine beta-lyase)
- CPAR2_404160 (methylenetetrahydrofolate reductase (NAD(P)H))
- CPAR2_603160 (tyrosine--tRNA ligase)
- CPAR2_603540 (putative serine--tRNA ligase)
- CPAR2_701050 (putative alanine--tRNA ligase)
- CPAR2_701500 (putative cystathionine beta-lyase)
- CPAR2_703820 (proline--tRNA ligase)
- CPAR2_703840 (asparagine--tRNA ligase)
- CPAR2_801890 (cysteine--tRNA ligase)
- CPAR2_802020 (isoleucine--tRNA ligase)
- CPAR2_802340 (glutamate--tRNA ligase)
- CPAR2_802990 (uncharacterized protein)
- CPAR2_803080 (uncharacterized protein)
- DED81 (asparagine--tRNA ligase)
- DFR1 (dihydrofolate reductase)
- DPS1-1 (aspartate--tRNA ligase)
- ECM42 (glutamate N-acetyltransferase)
- FRS2 (phenylalanine--tRNA ligase subunit alpha)
- GAD1 (glutamate decarboxylase)
- GCV1 (glycine decarboxylase subunit T)
- GCV2 (glycine decarboxylase subunit P)
- GCV3 (glycine decarboxylase subunit H)
- GLN1 (glutamate--ammonia ligase)
- GLN4 (glutamine--tRNA ligase)
- GLT1 (glutamate synthase (NADH))
- GRS1 (glycine--tRNA ligase)
- GUS1 (glutamate--tRNA ligase)
- HOM3 (aspartate kinase)
- ILS1 (isoleucine--tRNA ligase)
- ILV2 (acetolactate synthase catalytic subunit)
- ILV3 (dihydroxy-acid dehydratase)
- KRS1 (lysine--tRNA ligase)
- LEU42 (Leu42p)
- LYS1 (saccharopine dehydrogenase (NAD+, L-lysine-forming))
- LYS12 (homoisocitrate dehydrogenase)
- LYS2 (L-aminoadipate-semialdehyde dehydrogenase)
- LYS21 (homocitrate synthase)
- LYS22 (Lys22p)
- LYS4 (homoaconitate hydratase)
- LYS9 (saccharopine dehydrogenase (NADP+, L-glutamate-forming))
- MES1 (methionine--tRNA ligase)
- MET13 (methylenetetrahydrofolate reductase (NAD(P)H))
- MET2 (homoserine O-acetyltransferase)
- MET6 (5-methyltetrahydropteroyltriglutamate-homocysteine S-methyltransferase)
- MSF1 (phenylalanine--tRNA ligase)
- MSK1 (lysine--tRNA ligase)
- MSM1 (methionine--tRNA ligase)
- MST1 (threonine--tRNA ligase)
- MSW1 (tryptophan--tRNA ligase)
- NAM2 (leucine--tRNA ligase)
- PUT1 (proline dehydrogenase)
- SES1 (serine--tRNA ligase)
- SHM1 (glycine hydroxymethyltransferase)
- SHM2 (glycine hydroxymethyltransferase)
- SNZ1 (pyridoxine biosynthesis protein)
- THR1 (homoserine kinase)
- THS1 (threonine--tRNA ligase)
- TYS1 (tyrosine--tRNA ligase)
- UGA11 (Uga11p)
- UGA2 (Uga2p)
- VAS1 (valine--tRNA ligase)
- WRS1 (tryptophan--tRNA ligase)
